Organism: Drosophila melanogaster
Source: FlyEnrichr library GO Biological Process 2018
Set type: genes annotated to a Gene Ontology biological process

Genes (14):
- Rtel1 (Regulator of telomere elongation helicase 1)
- Msh6 (Msh6)
- Fancm (Fanconi anemia group M helicase)
- piwi (P-element induced wimpy testis)
- RnpS1 (RNA-binding protein S1)
- Acn (Acinus)
- RecQ5 (RecQ5 helicase)
- WRNexo (WRN exonuclease)
- tsu (tsunagi)
- Cap-D3 (Chromosome associated protein D3)
- spel1 (spellchecker1)
- mago (mago nashi)
- spn-E (spindle E)
- Blm (Bloom syndrome helicase)

Gene list: negative regulation of DNA recombination (GO:0045910)
